BMPR2 (bone morphogenetic protein receptor type 2)
Homo sapiens, KEA3, Cheng.KSIN library

Content: kinase-substrate interactions compiled by Cheng and colleagues

Substrates (7):
ANKS1A MOK UHMK1 MTA1 NLK GNA12 CSRP3
